# RNA polymerase binding

Organism: Macaca mulatta
Source: Gene Ontology annotations
Aspect: molecular function
Evidence codes: IBA biological aspect of ancestor; IEA electronic annotation; ISS sequence or structural similarity

Binding to an RNA polymerase molecule or complex.

Genes annotated directly (3):
- BRCA1 (BRCA1 DNA repair associated): enables, IEA; ISS
- TCERG1 (transcription elongation regulator 1): enables, IEA; IBA
- TCERG1L (transcription elongation regulator 1 like): enables, IBA; IEA

Genes annotated directly: enables, IEA (12):
BIN1, CCNT1, CCNT2, DHX9, NEDD4, PKN2, PPIB, RRN3, STOM, TAF10, YTHDC2, ZFP36

Further genes annotated to more specific terms (55):
AGO1 AGO2 AHR AR CCAR2 CDC73 CTDP1 CTR9 DRAP1 ELOF1 ELP2 ERBB2 ERCC1 ERCC4 ESR1 FBL FOXF2 GPN1 GTF2A1 GTF2A2 GTF2B GTF2E2 HNRNPU LEO1 MAF1
NOP58 PAF1 PCF11 PCIF1 RECQL5 RPAP2 RPRD1A RPRD1B RPRD2 RTF1 RTRAF RUVBL1 SCAF1 SCAF4 SCAF8 SMYD2 SMYD3 SUPT4H1 TAF1 TAF7 TBP TCF4 TP53 URI1 UVSSA
WAC WDR43 WHR1 ZNF326 ZNHIT6

Identifier: GO:0070063
Parent terms: is a enzyme binding
Child terms with annotated genes: RNA polymerase core enzyme binding (56)
